Organism: Homo sapiens
Source: Enrichr library BioPlex 2017
Set type: proteins that physically interact with the named protein or belong to its complex
Resource: http://bioplex.hms.harvard.edu/

Genes (17):
AKIRIN2, ESRP1, IER2, LGALS3BP, MIA2, MLLT6, NEMP1, NXF2, PMF1, PSMC5, RAN, RCC1, TIMCC, TRAF3IP3, TSKS, TSNAX, UCHL5

Gene list: RGPD8
